Transcription factor: SMAD9 (SMAD family member 9)
Species: Homo sapiens
Database: ChEA3 tissue library, prostate
Content: genes co-expressed with the factor in samples of this tissue

Co-expressed genes (300):
SMAD4, MRTFB, GRK3, DPY19L3, PDE3B, ZNF613, ATP2C1, ZNF528, PPM1H, POLI, SYNRG, ZDHHC21, STON1, NFIB, PCMTD1, ARFGEF3, ZNF615, ZBTB20, MON2, TXLNGY, ATF7IP, AKAP11, ZNF704, ATG2B, NHLRC2,
FBXO25, TRIM13, GCC2, MTMR10, ZNF350, MSI2, PARP11, EPC1, GUCY1A1, ZNF585A, AFF1, MYO9A, GK5, ZKSCAN1, VPS13C, MPDZ, TAB3, TXNDC16, TMEM178B, SYNJ2BP, DDX17, DACH1, RAB3IP, ZNF10, ZDHHC17,
RBM47, MBTD1, LPP, TNRC6B, ZNF737, ZBTB44, ZNF606, N4BP2, TTC3, FARP1, KMT5B, ZNF84, OGT, PPM1A, N4BP2L2, RBL2, ARHGAP12, UTRN, NIPAL2, VPS36, PIAS2, ARHGEF7, HOOK3, NBEA, ZNF708,
BLTP1, ATP8A1, ARID1B, PLEKHA5, COG3, RALGAPA1, MINDY2, CD302, ZNF559, INTS6, PAN3, ZNF626, ZNF649, ZNF233, SCARB2, RP11-226E21.4, ATP7B, PLCB1, KDM5D, SENP6, PGR, UBN2, RIC3, RORA, HOMER2,
KANSL1L, BRAF, TET2, ZNF268, SCAF11, MTERF4, SORBS2, HERC1, LRCH1, ARID5B, MDM4, SNX1, USF3, UTP14C, ZNF43, ZNF320, FBXL4, PLXDC2, CDYL2, POU2F1, ZNF577, DENND4C, UTY, INO80D, DAAM1,
SETBP1, FBXL20, PIAS1, IGF1R, ASH1L, COBLL1, SLC12A2, LONP2, PHC3, MBD5, SMARCA2, PPP1R12B, EFCAB13, ZNF33B, MKLN1, ARHGAP6, PIK3C3, ICA1L, NEBL, PJA2, ZNF587, PARVA, NFIA, ZNF559-ZNF177, COQ7,
SETDB2, GPM6B, ZNF493, PPP1R9A, AP000769.1, MARF1, MAML3, DIXDC1, GHR, ZNF280D, CSGALNACT1, RC3H1, ZBTB37, RGPD6, GOLGB1, LONRF2, AC092881.1, SMG1, PUS7L, NKTR, PTCH1, TPM1, DNASE1, ELK4, AAK1,
KRABD5, BMPR1A, ABCC4, SECISBP2L, LRP6, TLCD5, NOTCH2NLA, LRRC37A3, BEND4, SBF2, ZNF780B, ALG13, TFDP2, MPV17L, CHD6, FNIP2, KIF5C, PCNX4, ZNF880, SEC22C, NAIP, LDLRAD4, HECTD4, ZNF529, CDK19,
BBIP1, MEF2A, EEF2K, CENPC, ARHGEF38, RP1-106C24.1, GOSR1, WDFY3, GPR183, CUX2, TMEM106B, RAB27B, RELCH, PBOV1, ZNF432, DOP1A, BICD1, PM20D2, FBXL3, CGNL1, PARD3B, DIO2, GOLGA2P5, TDRD1, TMTC2,
TAS2R30, CREBBP, SECISBP2, PBX1, ZNF761, ZNF431, PDLIM5, LATS1, ARIH1, ETFBKMT, NHLRC3, ACVR2B, LIFR, RP11-437B10.1, PTGR3, ABCA5, TET1, FAM13C, ZNF417, FGF13, NHSL2, MAP3K2, RAB3B, TRIM33, FGD4,
RGPD5, NEK3, AC074141.3, CREBRF, PHF21B, CA5B, BMPR2, FAM9C, FAM135A, ATP11B, TSC22D1, ZFX, DIP2C-AS1, BRWD1, LRP2BP, SMG1P3, ABAT, CLMN, CHN2, CPNE4, CCDC186, DDI2, BIVM, FAXC, POU5F2,
ADAM22, ZNF33A, USP34, TSHZ2, KMT2A, ATM, ZNF354B, KIAA0825, ZNF292, APPL2, DOP1B, MCF2L, SPG11, PHF10, TNRC6C, SLC6A20, ELF2, ZNF264, CPED1, CEP350, DMXL1, SLC22A23, ZNF875, CHD2, MED28
